# GO0021533 cell differentiation in hindbrain

Organism: Mus musculus
Source: miEAA, miRWalk GO mature

microRNAs (1):
- mmu-miR-124-3p
